Organism: Mus musculus
Source: Alliance of Genome Resources disease annotations
Evidence codes: IEA electronic annotation

Associated genes (1):
- Card11 (caspase recruitment domain family, member 11): implicated via orthology, IEA based on CARD11 (Hsa)

Disease: immunodeficiency 11A
A severe combined immunodeficiency characterized by defective intracellular signaling in T and B cells, increased numbers of transitional B cells, hypogammaglobulinemia, decreased numbers of regulatory T cells and defects in T-cell function that has material basis in homozygous or compound heterozygous mutation in the CARD11 gene on chromosome 7p22.2.
Identifier: DOID:0111957
Synonyms: CARD11 deficiency; CARD11 Immunodeficiency; IMD11; IMD11A; immunodeficiency 11; SCID due to CARD11 deficiency
Parent terms: is a autosomal recessive disease; is a severe combined immunodeficiency
